Miniopterus fraterculus: curated Gene Ontology annotations
Source: UniProt-GOA
Evidence codes: ISS sequence or structural similarity

mitochondrial inner membrane (cellular component, GO:0005743)
- MT-CYB (Cytochrome b): located in, ISS
